Regulator: Pcgf2 (polycomb group ring finger 2)
Species: Mus musculus
Database: RegNetwork

Targets (21):
- Spata24 (spermatogenesis associated 24)
- Phc2 (polyhomeotic 2)
- Msx1 (msh homeobox 1)
- Phc3 (polyhomeotic 3)
- Ring1 (ring finger protein 1)
- Slc11a1 (solute carrier family 11 (proton-coupled divalent metal ion transporters), member 1)
- Cdx2 (caudal type homeobox 2)
- Nkx2-2 (NK2 homeobox 2)
- Gata4 (GATA binding protein 4)
- Sf3b1 (splicing factor 3b, subunit 1)
- Rybp (RING1 and YY1 binding protein)
- Cbx2 (chromobox 2)
- Cbx4 (chromobox 4)
- Phc1 (polyhomeotic 1)
- Dnmt3b (DNA methyltransferase 3B)
- Rnf2 (ring finger protein 2)
- Mph1 (macrophage antigen 1)
- Cbx8 (chromobox 8)
- Pax3 (paired box 3)
- Atoh1 (atonal bHLH transcription factor 1)
- Cbx7 (chromobox 7)
